microRNA set: ARHGEF33
Species: Homo sapiens
Database: miEAA, NPInter mature

microRNAs (14):
- hsa-miR-139-3p
- hsa-miR-148b-3p
- hsa-miR-193a-3p
- hsa-miR-193b-3p
- hsa-miR-2053
- hsa-miR-3163
- hsa-miR-3168
- hsa-miR-4277
- hsa-miR-500a-3p
- hsa-miR-501-3p
- hsa-miR-582-3p
- hsa-miR-641
- hsa-miR-7-2-3p
- hsa-miR-93-3p
